microRNA set: Stem Cells
Species: Homo sapiens
Database: miEAA, miRWalk Organs mature

microRNAs (89):
- hsa-let-7a-5p
- hsa-let-7b-5p
- hsa-let-7d-5p
- hsa-miR-1-3p
- hsa-miR-100-5p
- hsa-miR-101-3p
- hsa-miR-106a-5p
- hsa-miR-124-3p
- hsa-miR-125a-5p
- hsa-miR-125b-5p
- hsa-miR-126-3p
- hsa-miR-128-3p
- hsa-miR-129-5p
- hsa-miR-130a-3p
- hsa-miR-132-3p
- hsa-miR-133a-3p
- hsa-miR-133b
- hsa-miR-135b-5p
- hsa-miR-137-3p
- hsa-miR-138-5p
- hsa-miR-141-3p
- hsa-miR-142-3p
- hsa-miR-144-3p
- hsa-miR-145-5p
- hsa-miR-148a-3p
- hsa-miR-153-3p
- hsa-miR-155-5p
- hsa-miR-15a-5p
- hsa-miR-16-5p
- hsa-miR-17-5p
- hsa-miR-181a-5p
- hsa-miR-181b-5p
- hsa-miR-181c-5p
- hsa-miR-181d-5p
- hsa-miR-195-5p
- hsa-miR-196a-5p
- hsa-miR-199a-5p
- hsa-miR-199b-5p
- hsa-miR-19b-3p
- hsa-miR-200a-3p
- hsa-miR-200c-3p
- hsa-miR-203a-3p
- hsa-miR-206
- hsa-miR-20a-5p
- hsa-miR-21-5p
- hsa-miR-214-3p
- hsa-miR-216a-5p
- hsa-miR-217-5p
- hsa-miR-221-3p
- hsa-miR-222-3p
- hsa-miR-223-3p
- hsa-miR-224-5p
- hsa-miR-24-3p
- hsa-miR-26a-5p
- hsa-miR-26b-5p
- hsa-miR-27a-3p
- hsa-miR-27b-3p
- hsa-miR-29a-3p
- hsa-miR-29b-3p
- hsa-miR-302a-3p
- hsa-miR-302b-3p
- hsa-miR-302c-3p
- hsa-miR-302d-3p
- hsa-miR-31-5p
- hsa-miR-320a-3p
- hsa-miR-324-5p
- hsa-miR-326
- hsa-miR-335-5p
- hsa-miR-34a-5p
- hsa-miR-34b-3p
- hsa-miR-34b-5p
- hsa-miR-34c-5p
- hsa-miR-372-3p
- hsa-miR-373-3p
- hsa-miR-375-3p
- hsa-miR-380-5p
- hsa-miR-433-3p
- hsa-miR-489-3p
- hsa-miR-499a-5p
- hsa-miR-499b-5p
- hsa-miR-519c-3p
- hsa-miR-520h
- hsa-miR-522-3p
- hsa-miR-524-5p
- hsa-miR-637
- hsa-miR-9-5p
- hsa-miR-92a-3p
- hsa-miR-92b-3p
- hsa-miR-98-5p
